3-methylglutaconic aciduria type 3
Homo sapiens, Orphanet rare diseases and associated genes

3-methylglutaconic aciduria type III (MGA III) is an organic aciduria characterised by the association of optic atrophy and choreoathetosis with 3-methylglutaconic aciduria.

Identifier: ORPHA:67047
Parent terms: is a 3-methylglutaconic aciduria; is a Neurometabolic disease; is a Syndromic hereditary optic neuropathy

Associated genes (2):
- MICOS13 (mitochondrial contact site and cristae organizing system subunit 13): disease-causing germline mutation(s), PMID:27485409
- OPA3 (outer mitochondrial membrane lipid metabolism regulator OPA3): disease-causing germline mutation(s), PMID:20301646
